GO term: piecemeal microautophagy of the nucleus
Species: Aspergillus nidulans FGSC A4
Database: Gene Ontology annotations
Description: Degradation of a cell nucleus by microautophagy.
Identifier: GO:0034727
Synonyms: PMN
Parent terms: is a microautophagy; is a nucleophagy
Aspect: biological process
Evidence codes: IBA biological aspect of ancestor; IEA electronic annotation

Genes annotated directly (5):
- ANIA_03424 (oxysterol-binding protein related protein OSH3): involved in, IBA; IEA
- atg1 (serine/threonine protein kinase ATG1): involved in, IBA; IEA
- atg3: involved in, IEA
- atg4: involved in, IBA; IEA
- vac8 (protein anchor VAC8): involved in, IEA

Genes annotated directly: involved in, IBA (13):
ANIA_03807, ANIA_04832, ANIA_09063, atg11, atg12, atg13, atg15, atg17, atg2, atg5, atg7, atg9, snx4
